GO term: leukotriene receptor activity
Species: Danio rerio
Database: Gene Ontology annotations
Description: Combining with a leukotriene to initiate a change in cell activity. Leukotrienes are pharmacologically active substances with a set of three conjugated double bonds; some contain a peptide group based on cysteine.
Identifier: GO:0004974
Parent terms: is a icosanoid receptor activity
Aspect: molecular function
Evidence codes: IEA electronic annotation

Genes annotated directly (3):
- ltb4r2a (leukotriene B4 receptor 2a): enables, IEA
- ltb4r2b (leukotriene B4 receptor 2b): enables, IEA
- zgc:194202 (zgc:194202): enables, IEA
